SAFB2 (scaffold attachment factor B2)
Homo sapiens, ChEA3 tissue library, endocrine glands

Content: genes co-expressed with the factor in samples of this tissue

Co-expressed genes (300):
SNRNP70, AKAP8L, PABPN1, TSPYL2, CLASRP, LRCH4, FUS, ZNF692, ACIN1, RTEL1-TNFRSF6B, NPIPB3, SRRT, MAPK8IP3, ZMIZ2, INO80E, RGL3, TUBGCP6, MBD6, SH2B1, GIGYF1, ENGASE, PLA2G6, DTX3, LENG8, PILRB,
CNOT3, AKAP17A, ARHGAP33, TTLL3, RAPGEFL1, DCST2, MIB2, ZNF513, AHSA2P, TAF1C, RING1, CXXC1, ECHDC2, TDRD10, PPP1R12C, RHPN1, AC255361.1, ZNF76, TMEM234, PRKRIP1, PNPLA7, FHOD1, ATN1, NOXA1, KAT2A,
SAFB, CPSF7, CDK5RAP3, CPSF1, EML3, SRSF5, IZUMO4, E4F1, WDR6, LUC7L, MATCAP1, HYI, PABPC1L, TSPOAP1, POGZ, ABCA7, PARP6, SRRM2, XAB2, MTMR9LP, KLKB1, SUPT5H, YJEFN3, NPIPA1, KIFC2,
EXD3, RBM6, MYO15B, PHF1, DOCK6, LUC7L3, FBXO44, P4HTM, ARGLU1, INO80B, PLCH2, RHOT2, MAN2C1, CPT1B, SYMPK, ZNF653, CIRBP, PHLDB1, DGKZ, TBC1D3L, FAM193B, TRIP10, ILF3, TNFRSF14, PIDD1,
ADAMTS10, SH3GLB2, GRIPAP1, WDR90, VAMP1, TMEM259, PCGF2, ARHGEF1, RP4-669P10.19, PBX2, FHIP1B, CCNL2, NSUN5P1, CEP131, TAFAZZIN, ZNF276, HSF4, TRAPPC14, PAN2, FBRS, U2AF2, DDX5, RP11-168A11.4, LCN12, POLL,
GABBR1, LIG1, FGF17, SGSM2, SRSF4, ADCY4, NPIPB5, LGI4, PRSS50, PARP10, PRPF40B, FHIP2B, SPTBN5, KMT2B, MBIP, TLE5, GAK, CHTF18, RIBC1, GSDMD, RP5-966M1.6, TSC2, CCDC188, ARVCF, NISCH,
MNMIP1, PHF8, HIP1R, SAP25, CACNA1I, D2HGDH, MAP3K11, DUS1L, DCAF15, ARHGAP27, STK36, CALCOCO1, CIMAP1B, IFT172, AC138969.4, TRIP6, RP11-231C14.4, NAPRT, PRR12, SCNN1D, DENND6B, SF1, KLHDC4, H2AB3, C10orf95,
INPPL1, UBTF, ZSCAN18, HDAC10, ACBD4, EPS8L1, CDK11B, PELP1, TBC1D17, PLVAP, RECQL5, DPH7, ULK3, ZNF316, TNK2, STX16, SNAPC4, CCDC57, ARHGEF16, OFD1, MST1P2, CNKSR1, DPH1, JMJD7-PLA2G4B, ZMAT1,
KRI1, TRPC2, ZBTB48, ACAP3, MLLT6, ANAPC2, ABTB1, CDK11A, CLK2, GSTM2, EPOR, SIN3B, RP11-514P8.6, SLC16A8, TELO2, PRKD2, STK25, NXF1, CDC37, GOLGA8B, INTS11, ALS2CL, TLE6, TMEM255B, FAM156B,
UBA7, MCF2L, PNN, AP1G2, KDM6B, RBBP6, RUSF1, PRR14, NRBP2, RBM17, DHX34, CCDC154, NUMBL, NLRP1, RP11-521C10.1, ZNF10, MAP3K6, PLXNB1, RXRB, HNRNPA3, CAMK2B, LCAT, ZNF274, LRRC14, RP11-1212A22.4,
FBF1, LTBP3, MYLIP, AKAP8, RGL2, CRTC1, SAT1, CNTROB, SRRM1, CYTH2, USP20, SFSWAP, TAF6L, MLXIP, KIF22, CCDC9, DPP7, RBM25, SIGIRR, TUT1, ARID5A, STAT6, CROCC, SLC25A29, FBRSL1,
GGA1, PGGHG, PHC1, PTOV1, RAPGEF3, HCN3, ABHD17A, CCDC61, VARS2, CCHCR1, HDAC7, DAZAP1, BICRA, NAB2, IL17RC, TRIM26, PIAS3, PAXX, CLCN7, GOLGA8A, ZNF767P, C22orf46P, MICALL2, SRSF11, TYK2
